Organism: Danio rerio
Source: Alliance of Genome Resources curated wild-type expression
Aspect: zebrafish anatomy

Genes expressed here (275):
- fscn1a: (Gastrula:Shield, RNA in situ) PMID:25607881; (Gastrula:Shield, RNA in situ) PMID:27545838; 1 more
- bmp7a (bone morphogenetic protein 7a): (Gastrula:90%-epiboly, RNA in situ) PMID:15581883; (Gastrula:90%-epiboly, RNA in situ) PMID:10662635; 1 more
- cd34: (Gastrula:Shield, RNA in situ); (Gastrula:75%-epiboly, RNA in situ); 4 more
- irx7: (Gastrula:50%-epiboly, RNA in situ) PMID:25867923
- nhsl1b (NHS-like 1b): (Gastrula:Shield, RNA in situ) PMID:40021913
- lhx1b: (Gastrula:Shield, RNA in situ) PMID:20423468; (Blastula:30%-epiboly, RNA in situ) PMID:9264264
- csrnp1b: (Blastula:30%-epiboly, RNA in situ) PMID:19544579
- mespab: (Gastrula:50%-epiboly, RNA in situ) PMID:27077952; (Gastrula:Shield, RNA in situ) PMID:21715426; 3 more
- tph1b: (Blastula:30%-epiboly, RNA in situ) PMID:18719100
- foxa: (Gastrula:Shield, RNA in situ) PMID:9683740
- mespaa: (Gastrula:Shield, RNA in situ) PMID:21715426; (Gastrula:Shield, RNA in situ) PMID:10725245; 4 more
- im:7158469: (Gastrula:75%-epiboly, RNA in situ); (Gastrula:Bud, RNA in situ); 4 more
- ism1: (Blastula:30%-epiboly, RNA in situ) PMID:23922899
- homeza: (Gastrula:90%-epiboly, RNA in situ); (Gastrula:Shield, RNA in situ); 4 more
- lft2: (Gastrula:50%-epiboly, RNA in situ) PMID:29275993; (Gastrula:50%-epiboly, RNA in situ) PMID:17761850; 8 more
- bmpr2b: (Gastrula:Shield, RNA in situ) PMID:30837221
- zgc:66433: (Gastrula:Bud, RNA in situ); (Gastrula:Shield, RNA in situ); 4 more
- glcea: (Gastrula:Shield, RNA in situ); (Gastrula:Germ-ring, RNA in situ); 4 more
- c1ql4l: (Gastrula:Bud, RNA in situ) PMID:18514183; (Gastrula:Bud, immunohistochemistry) PMID:18514183
- spry4: (Gastrula:50%-epiboly, RNA in situ); (Gastrula:Bud, RNA in situ); 11 more
- st3gal2: (Gastrula:Shield, RNA in situ) PMID:25534026
- mxtx2 (mix-type homeobox gene 2): (Gastrula:Shield, RNA in situ) PMID:18154948
- msgn1: (Gastrula:Germ-ring, RNA in situ); (Gastrula:Bud, RNA in situ); 5 more
- zgc:77225: (Gastrula:Bud, RNA in situ); (Gastrula:75%-epiboly, RNA in situ); 4 more
- cxcr4a: (Gastrula:Shield, RNA in situ); (Gastrula:Shield, RNA in situ) PMID:18579679; 6 more
- ripply1: (Gastrula:50%-epiboly, RNA in situ) PMID:25867923
- ppp1r3ca: (Gastrula:Shield, RNA in situ); (Gastrula:Germ-ring, RNA in situ); 5 more
- ets2: (Gastrula:50%-epiboly, RNA in situ) PMID:25867923
- pkdcca: (Gastrula:50%-epiboly, RNA in situ) PMID:25867923
- nfil3 (nuclear factor, interleukin 3 regulated): (Gastrula:50%-epiboly, RNA in situ); (Gastrula:Bud, RNA in situ); 4 more
- tbx1: (Gastrula:Shield, RNA in situ) PMID:23992145
- fam222aa (family with sequence similarity 222 member Aa): (Gastrula:Shield, RNA in situ); (Gastrula:90%-epiboly, RNA in situ); 4 more
- prickle1a: (Gastrula:50%-epiboly, RNA in situ); (Gastrula:75%-epiboly, RNA in situ); 5 more
- prkaa1: (Gastrula:Shield, RNA in situ); (Gastrula:Bud, RNA in situ); 4 more
- bmp2b (bone morphogenetic protein 2b): (Gastrula:Bud, RNA in situ); (Gastrula:Germ-ring, RNA in situ); 17 more
- her7: (Gastrula:Shield, RNA in situ); (Gastrula:Germ-ring, RNA in situ); 4 more
- adora2ab: (Gastrula:50%-epiboly, RNA in situ) PMID:19070682
- tll1: (Gastrula:50%-epiboly, RNA in situ) PMID:10375503; (Gastrula:Shield, RNA in situ) PMID:30837221; 1 more
- fgf3: (Gastrula:Shield, RNA in situ) PMID:23992145
- smad3b: (Gastrula:90%-epiboly, RNA in situ) PMID:12112463
- bmp1b: (Gastrula:Shield, RNA in situ) PMID:30837221
- tbr1b: (Gastrula:50%-epiboly, RNA in situ) PMID:25867923
- foxc1a: (Gastrula:75%-epiboly, RNA in situ) PMID:31312422
- rdh10a: (Blastula:30%-epiboly, RNA in situ) PMID:18719100
- gjd6: (Gastrula:50%-epiboly, RNA in situ) PMID:18337497
- wls: (Gastrula:Shield, RNA in situ); (Gastrula:Germ-ring, RNA in situ); 4 more
- snai1a (snail family zinc finger 1a): (Gastrula:50%-epiboly, RNA in situ); (Blastula:Dome, RNA in situ) PMID:8306877; 21 more
- lft1: (Gastrula:Shield, RNA in situ) PMID:10375514; (Gastrula:90%-epiboly, RNA in situ) PMID:10375514; 28 more
- helb (DNA helicase B): (Gastrula:50%-epiboly, RNA in situ); (Gastrula:Shield, RNA in situ); 4 more
- sb:cb663 (sb:cb663): (Gastrula:Shield, RNA in situ); (Gastrula:Bud, RNA in situ); 4 more
- bmpr1ba (bone morphogenetic protein receptor type 1Ba): (Gastrula:Shield, RNA in situ) PMID:30837221
- znf703: (Gastrula:Germ-ring, RNA in situ); (Gastrula:50%-epiboly, RNA in situ); 5 more
- hoxc6a: (Gastrula:75%-epiboly, RNA in situ); (Gastrula:Germ-ring, RNA in situ) PMID:26335559; 5 more
- foxa2: (Gastrula:50%-epiboly, RNA in situ) PMID:7687227; (Blastula:30%-epiboly, RNA in situ) PMID:7687227; 3 more
- msx1a: (Gastrula:75%-epiboly, RNA in situ); (Gastrula:50%-epiboly, RNA in situ); 4 more
- ca9: (Gastrula:Bud, RNA in situ); (Gastrula:Germ-ring, RNA in situ); 4 more
- frzb: (Gastrula:Shield, RNA in situ) PMID:16364286
- osr1: (Gastrula:Shield, RNA in situ) PMID:25233796; (Blastula:30%-epiboly, RNA in situ) PMID:23922899; 2 more
- mns1: (Gastrula:50%-epiboly, RNA in situ); (Gastrula:Bud, RNA in situ); 4 more
- foxa3: (Blastula:30%-epiboly, RNA in situ) PMID:16364286; (Blastula:30%-epiboly, RNA in situ) PMID:23922899; 1 more
- pnhd: (Gastrula:Shield, RNA in situ) PMID:32064309; (Gastrula:75%-epiboly, RNA in situ) PMID:32064309; 7 more
- eve1: (Gastrula:Shield, RNA in situ) PMID:24967891; (Gastrula:Shield, RNA in situ) PMID:25371059; 31 more
- dhrs11b.1: (Blastula:30%-epiboly, RNA in situ) PMID:18719100
- kdm7aa: (Gastrula:Bud, RNA in situ); (Gastrula:Germ-ring, RNA in situ); 4 more
- aplnra: (Gastrula:50%-epiboly, RNA in situ) PMID:24407481; (Gastrula:Germ-ring, RNA in situ) PMID:17085078; 11 more
- etv5a: (Gastrula:90%-epiboly, RNA in situ); (Gastrula:75%-epiboly, RNA in situ); 4 more
- vrtn: (Gastrula:50%-epiboly, RNA in situ) PMID:28928283; (Gastrula:Shield, RNA in situ) PMID:28928283; 1 more
- mpi (mannose phosphate isomerase): (Gastrula:Shield, RNA in situ); (Gastrula:Germ-ring, RNA in situ); 4 more
- fn1a: (Gastrula:75%-epiboly, RNA in situ) PMID:29117894
- nid2a: (Gastrula:75%-epiboly, RNA in situ); (Gastrula:Shield, RNA in situ); 4 more
- hoxc6b: (Gastrula:Germ-ring, RNA in situ); (Gastrula:90%-epiboly, RNA in situ); 4 more
- sp5l: (Gastrula:Germ-ring, RNA in situ); (Gastrula:Shield, RNA in situ); 9 more
- dharma (dharma): (Gastrula:Shield, RNA in situ) PMID:20452340; (Blastula:30%-epiboly, RNA in situ) PMID:24009776; 2 more
- ctnnb1: (Gastrula:Shield, immunohistochemistry) PMID:15703282; (Gastrula:Bud, RNA in situ) PMID:8562427
- ddx4: (Gastrula:Shield, RNA in situ) PMID:28765643
- cpn1: (Gastrula:50%-epiboly, RNA in situ) PMID:25867923
- ventx: (Blastula:30%-epiboly, RNA in situ) PMID:10926766; (Gastrula:50%-epiboly, RNA in situ) PMID:17208216; 8 more
- zic2a: (Gastrula:Shield, RNA in situ) PMID:11748837; (Gastrula:Shield, RNA in situ) PMID:18248235; 1 more
- gbx1: (Gastrula:50%-epiboly, RNA in situ)
- ankrd50l: (Gastrula:Shield, RNA in situ); (Gastrula:90%-epiboly, RNA in situ); 4 more
- dusp1: (Gastrula:50%-epiboly, RT-PCR) PMID:21669877
- ndr1: (Gastrula:Bud, RNA in situ) PMID:25478908; (Gastrula:75%-epiboly, RNA in situ) PMID:25478908; 25 more
- rfx2: (Gastrula:50%-epiboly, RNA in situ); (Gastrula:Shield, RNA in situ); 6 more
- hoxb6b: (Gastrula:75%-epiboly, RNA in situ); (Gastrula:90%-epiboly, RNA in situ); 4 more
- vox: (Blastula:30%-epiboly, RNA in situ) PMID:10926766; (Blastula:30%-epiboly, RNA in situ) PMID:18347071; 5 more
- tbxtb: (Gastrula:75%-epiboly, RNA in situ) PMID:18606146; (Gastrula:50%-epiboly, RNA in situ) PMID:18606146; 1 more
- fzd10: (Gastrula:Shield, RNA in situ) PMID:23349976
- smad7: (Gastrula:Shield, RNA in situ) PMID:30837221
- efna1a: (Blastula:30%-epiboly, RNA in situ) PMID:18719100
- zswim5: (Gastrula:90%-epiboly, RNA in situ); (Gastrula:Germ-ring, RNA in situ); 4 more
- tbxta: (Gastrula:75%-epiboly, RNA in situ) PMID:41828563; (Gastrula:75%-epiboly, RNA in situ) PMID:16847349; 118 more
- pik3c2b: (Gastrula:75%-epiboly, RNA in situ); (Gastrula:90%-epiboly, RNA in situ); 4 more
- acvr1ba: (Gastrula:Shield, RNA in situ) PMID:9012495; (Blastula:30%-epiboly, RNA in situ) PMID:9012495
- nkd1: (Gastrula:50%-epiboly, RNA in situ) PMID:17689523; (Gastrula:Shield, RNA in situ) PMID:17689523; 1 more
- nog1: (Blastula:30%-epiboly, RNA in situ) PMID:10491267
- pcdh8.1: (Gastrula:Germ-ring, RNA in situ) PMID:24296303; (Blastula:30%-epiboly, RNA in situ) PMID:24296303; 16 more
- cxcl12a: (Gastrula:Shield, RNA in situ) PMID:25049415
- ephb3a: (Gastrula:Germ-ring, RNA in situ); (Gastrula:Bud, RNA in situ); 4 more
- im:7140684: (Gastrula:75%-epiboly, RNA in situ); (Gastrula:90%-epiboly, RNA in situ); 4 more
- her15.1: (Gastrula:50%-epiboly, RNA in situ); (Gastrula:90%-epiboly, RNA in situ); 5 more
- sox3 (SRY-box transcription factor 3): (Gastrula:Germ-ring, RNA in situ); (Gastrula:Bud, RNA in situ); 4 more
- chrd: (Gastrula:Shield, RNA in situ) PMID:18694563; (Gastrula:Shield, RNA in situ) PMID:18159945; 11 more
- ippk: (Blastula:30%-epiboly, RNA in situ) PMID:15992547; (Gastrula:Shield, RNA in situ) PMID:15992547
- mbtps1: (Gastrula:Germ-ring, RNA in situ); (Gastrula:Bud, RNA in situ); 4 more
- hoxb10a: (Gastrula:Shield, RNA in situ); (Gastrula:50%-epiboly, RNA in situ); 4 more
- tbx6: (Gastrula:75%-epiboly, RNA in situ) PMID:31444219
- ephb4b: (Gastrula:Shield, RNA in situ) PMID:27287807; (Gastrula:75%-epiboly, RNA in situ) PMID:27287807
- cdx4: (Gastrula:Germ-ring, RNA in situ); (Gastrula:75%-epiboly, RNA in situ) PMID:19158186; 13 more
- fgf8a (fibroblast growth factor 8a): (Blastula:30%-epiboly, RNA in situ) PMID:10207138; (Blastula:30%-epiboly, RNA in situ) PMID:9334274; 32 more
- cyp26c1: (Gastrula:75%-epiboly, RNA in situ) PMID:31312422
- fam110a: (Gastrula:Germ-ring, RNA in situ); (Gastrula:50%-epiboly, RNA in situ); 4 more
- fgf17: (Blastula:Sphere, RNA in situ); (Blastula:Dome, RNA in situ); 8 more
- dkk1b: (Gastrula:50%-epiboly, RNA in situ) PMID:11044603; (Gastrula:50%-epiboly, RNA in situ) PMID:10625541; 4 more
- pkd2: (Blastula:30%-epiboly, RNA in situ) PMID:16216239; (Blastula:30%-epiboly, RNA in situ) PMID:17360770
- dact2: (Gastrula:Shield, RNA in situ) PMID:15459392; (Gastrula:Shield, RNA in situ) PMID:15539487; 3 more
- tcf3b: (Gastrula:50%-epiboly, RNA in situ) PMID:25867923
- krt99: (Gastrula:Shield, RNA in situ) PMID:20423468; (Blastula:30%-epiboly, RNA in situ) PMID:18719100
- foxb1a: (Gastrula:75%-epiboly, RNA in situ); (Gastrula:Germ-ring, RNA in situ); 7 more
- sfrp1a: (Gastrula:Shield, RNA in situ) PMID:16854974
- sox32: (Blastula:30%-epiboly, RNA in situ) PMID:12397099; (Blastula:30%-epiboly, RNA in situ) PMID:17208216; 7 more
- greb1: (Gastrula:Shield, RNA in situ); (Gastrula:Germ-ring, RNA in situ); 8 more
- sb:cb429: (Gastrula:75%-epiboly, RNA in situ); (Gastrula:Germ-ring, RNA in situ); 4 more
- ved: (Gastrula:75%-epiboly, RNA in situ) PMID:20452340; (Gastrula:Shield, RNA in situ) PMID:15708563
- fgf24: (Gastrula:75%-epiboly, RNA in situ); (Gastrula:Shield, RNA in situ); 4 more
- prickle1b: (Gastrula:Bud, RNA in situ); (Gastrula:Shield, RNA in situ); 5 more
- lratb.1: (Gastrula:Germ-ring, RNA in situ); (Gastrula:Bud, RNA in situ); 4 more
- lypd6: (Gastrula:75%-epiboly, RNA in situ) PMID:23987510; (Gastrula:90%-epiboly, RNA in situ) PMID:23987510; 3 more
- tob1a: (Gastrula:75%-epiboly, RNA in situ); (Gastrula:Bud, RNA in situ); 5 more
- dhrs3b (dehydrogenase/reductase 3b): (Gastrula:Bud, RNA in situ); (Gastrula:50%-epiboly, RNA in situ); 4 more
- fzd7a: (Gastrula:Shield, RNA in situ) PMID:23349976
- gmnn: (Gastrula:Shield, RNA in situ) PMID:21539812
- cthrc1a: (Gastrula:Shield, RNA in situ) PMID:31077712
- smad9: (Gastrula:Shield, RNA in situ) PMID:30837221
- nkx2-5: (Gastrula:50%-epiboly, RNA in situ) PMID:9012502
- ncoa3: (Gastrula:Germ-ring, RNA in situ); (Gastrula:50%-epiboly, RNA in situ); 4 more
- itgb5: (Gastrula:75%-epiboly, RNA in situ) PMID:20843856
- zgc:100829: (Gastrula:75%-epiboly, RNA in situ); (Gastrula:Bud, RNA in situ); 4 more
- timm50: (Gastrula:Bud, RNA in situ); (Gastrula:90%-epiboly, RNA in situ); 4 more
- her4.2: (Gastrula:Bud, RNA in situ); (Gastrula:Germ-ring, RNA in situ); 4 more
- sb:eu538: (Gastrula:Bud, RNA in situ); (Gastrula:75%-epiboly, RNA in situ); 4 more
- hoxc10a: (Gastrula:Germ-ring, RNA in situ) PMID:26335559
- efnb2b: (Gastrula:75%-epiboly, RNA in situ) PMID:27287807
- slc25a33: (Gastrula:50%-epiboly, RNA in situ) PMID:25867923
- gata6: (Gastrula:Shield, RNA in situ) PMID:20423468; (Gastrula:50%-epiboly, RT-PCR) PMID:21669877
- etv4: (Gastrula:Bud, RNA in situ); (Gastrula:Germ-ring, RNA in situ); 7 more
- znfl2a: (Gastrula:Shield, RNA in situ) PMID:16532340; (Gastrula:50%-epiboly, RNA in situ) PMID:16532340; 1 more
- clic4: (Gastrula:Shield, RNA in situ); (Gastrula:90%-epiboly, RNA in situ); 4 more
- arl4ab: (Gastrula:90%-epiboly, RNA in situ); (Gastrula:50%-epiboly, RNA in situ) PMID:25867923; 6 more
- hes6: (Gastrula:Germ-ring, RNA in situ); (Gastrula:Shield, RNA in situ); 4 more
- noto: (Gastrula:50%-epiboly, RNA in situ) PMID:29275993; (Blastula:30%-epiboly, RNA in situ) PMID:23922899; 3 more
- sox17: (Blastula:30%-epiboly, RNA in situ) PMID:29215332; (Blastula:30%-epiboly, RNA in situ) PMID:22421047; 7 more
- flrt3: (Gastrula:Bud, RNA in situ); (Gastrula:75%-epiboly, RNA in situ); 4 more
- grhl3: (Blastula:30%-epiboly, RNA in situ) PMID:29242584
- eno1a: (Gastrula:Shield, RNA in situ); (Gastrula:90%-epiboly, RNA in situ); 4 more
- tbx16: (Gastrula:75%-epiboly, RNA in situ) PMID:24296303; (Blastula:30%-epiboly, RNA in situ) PMID:24296303; 18 more
- nrarpa: (Gastrula:50%-epiboly, RNA in situ) PMID:25867923
- lmx1ba: (Gastrula:90%-epiboly, RNA in situ) PMID:15944182
- prickle2b: (Gastrula:50%-epiboly, RNA in situ); (Gastrula:Bud, RNA in situ); 4 more
- tbx16l: (Gastrula:75%-epiboly, RNA in situ); (Gastrula:75%-epiboly, RNA in situ) PMID:19158186; 17 more
- egln3: (Gastrula:Shield, RNA in situ); (Gastrula:Bud, RNA in situ); 4 more
- gadd45bb: (Gastrula:90%-epiboly, RNA in situ); (Gastrula:Shield, RNA in situ); 4 more
- cth1: (Gastrula:50%-epiboly, RT-PCR) PMID:21669877; (Gastrula:75%-epiboly, RNA in situ); 7 more
- depdc7a: (Gastrula:Germ-ring, RNA in situ); (Gastrula:90%-epiboly, RNA in situ); 4 more
- p4ha2: (Gastrula:Shield, RNA in situ); (Gastrula:Bud, RNA in situ); 4 more
- inka1b (inka box actin regulator 1b): (Gastrula:75%-epiboly, RNA in situ); (Gastrula:90%-epiboly, RNA in situ); 4 more
- her4.1: (Gastrula:Shield, RNA in situ) PMID:10101116; (Gastrula:75%-epiboly, RNA in situ) PMID:10101116
- dusp6: (Gastrula:Shield, RNA in situ) PMID:17553162; (Gastrula:50%-epiboly, RNA in situ) PMID:20616095; 1 more
- znfl1: (Gastrula:75%-epiboly, RNA in situ); (Gastrula:50%-epiboly, RNA in situ); 4 more
- her1: (Gastrula:90%-epiboly, RNA in situ) PMID:8681788; (Gastrula:Shield, RNA in situ) PMID:10725245; 2 more
- esrra: (Gastrula:75%-epiboly, RNA in situ); (Gastrula:90%-epiboly, RNA in situ); 4 more
- notum1a: (Blastula:30%-epiboly, RNA in situ) PMID:23922899
- her5: (Blastula:30%-epiboly, RNA in situ) PMID:10887160
- wnt5b (wingless-type MMTV integration site family, member 5b): (Gastrula:90%-epiboly, RNA in situ); (Gastrula:Germ-ring, RNA in situ); 9 more
- gata5: (Gastrula:Germ-ring, RNA in situ) PMID:10580005; (Gastrula:Shield, RNA in situ) PMID:10375499; 6 more
- mst1: (Blastula:30%-epiboly, RNA in situ) PMID:23922899
- gata1a: (Blastula:30%-epiboly, RNA in situ) PMID:22235774
- rarga: (Gastrula:Germ-ring, RNA in situ); (Gastrula:Shield, RNA in situ); 6 more
- irx4a: (Gastrula:75%-epiboly, RNA in situ) PMID:16217788
- sb:cb652: (Gastrula:Bud, RNA in situ); (Gastrula:90%-epiboly, RNA in situ); 4 more
- slc12a4: (Gastrula:75%-epiboly, RNA in situ); (Gastrula:Germ-ring, RNA in situ); 4 more
- xbp1 (X-box binding protein 1): (Gastrula:50%-epiboly, RNA in situ) PMID:11685580
- tacc2: (Gastrula:Bud, RNA in situ); (Gastrula:50%-epiboly, RNA in situ); 4 more
- hmga1a: (Blastula:30%-epiboly, RNA in situ) PMID:21530505
- cdh1 (cadherin 1, type 1, E-cadherin (epithelial)): (Gastrula:Shield, immunohistochemistry) PMID:15703282
- otx2a: (Gastrula:50%-epiboly, RNA in situ) PMID:8619954
- rarab: (Gastrula:75%-epiboly, RNA in situ) PMID:17195188
- tsku: (Gastrula:50%-epiboly, RT-PCR) PMID:21669877
- lhx1a: (Gastrula:Shield, RNA in situ) PMID:21396359
- efnb2a: (Gastrula:Shield, RNA in situ); (Gastrula:50%-epiboly, RNA in situ); 4 more
- bmp1a: (Gastrula:90%-epiboly, RNA in situ) PMID:16824737
- cyp26a1: (Gastrula:Shield, RNA in situ); (Gastrula:Shield, RNA in situ) PMID:16890217; 21 more
- hoxb1b (homeobox B1b): (Gastrula:90%-epiboly, RNA in situ) PMID:8631251; (Gastrula:75%-epiboly, RNA in situ) PMID:8631251; 2 more
- mixl1: (Gastrula:50%-epiboly, RNA in situ) PMID:15572145; (Gastrula:50%-epiboly, RNA in situ) PMID:12397099; 13 more
- rasgef1ba (RasGEF domain family, member 1Ba): (Gastrula:75%-epiboly, RNA in situ); (Gastrula:90%-epiboly, RNA in situ); 5 more
- ccnf: (Gastrula:Bud, RNA in situ); (Gastrula:Shield, RNA in situ); 4 more
- sb:eu2419 (sb:eu2419): (Gastrula:90%-epiboly, RNA in situ); (Gastrula:Germ-ring, RNA in situ); 4 more
- rrm1 (ribonucleotide reductase M1 polypeptide): (Gastrula:Bud, RNA in situ); (Gastrula:Germ-ring, RNA in situ); 4 more
- wnt3a: (Gastrula:75%-epiboly, RNA in situ) PMID:26041917; (Gastrula:75%-epiboly, RNA in situ) PMID:15708563; 1 more
- bbs5: (Gastrula:50%-epiboly, RNA in situ); (Gastrula:75%-epiboly, RNA in situ); 4 more
- lfng: (Blastula:30%-epiboly, RNA in situ) PMID:14518000; (Gastrula:75%-epiboly, RNA in situ) PMID:14518000; 1 more
- sebox: (Gastrula:50%-epiboly, RNA in situ) PMID:15572145; (Gastrula:50%-epiboly, RNA in situ) PMID:12397099; 5 more
- efna1b: (Gastrula:75%-epiboly, RNA in situ); (Gastrula:Germ-ring, RNA in situ); 4 more
- dusp4: (Gastrula:50%-epiboly, RT-PCR) PMID:21669877; (Blastula:30%-epiboly, RNA in situ) PMID:18719100; 2 more
- her11: (Blastula:30%-epiboly, RNA in situ) PMID:15590746
- ca15b: (Gastrula:Shield, RNA in situ) PMID:23174774; (Gastrula:75%-epiboly, RNA in situ) PMID:23174774
- ephb4a: (Gastrula:50%-epiboly, RNA in situ); (Gastrula:Bud, RNA in situ); 4 more
- hells: (Gastrula:Germ-ring, RNA in situ); (Gastrula:75%-epiboly, RNA in situ); 4 more
- net1: (Blastula:30%-epiboly, RNA in situ) PMID:27910850; (Gastrula:Shield, RNA in situ) PMID:27910850; 1 more
- axin2: (Gastrula:Bud, RNA in situ); (Blastula:Dome, RNA in situ); 8 more
- bmp4: (Blastula:30%-epiboly, RNA in situ) PMID:27747403; (Gastrula:75%-epiboly, RNA in situ) PMID:9076679; 6 more
- lef1: (Gastrula:Shield, RNA in situ) PMID:24333179
- clstn1: (Gastrula:90%-epiboly, RNA in situ); (Gastrula:Germ-ring, RNA in situ); 4 more
- bmpr1ab: (Gastrula:Shield, RNA in situ) PMID:30837221
- fbp1b: (Blastula:30%-epiboly, RNA in situ)
- wnt8a: (Gastrula:75%-epiboly, RNA in situ) PMID:29229769; (Gastrula:75%-epiboly, RNA in situ) PMID:26041917; 23 more
- admp: (Gastrula:75%-epiboly, RNA in situ) PMID:11784095
- bmp2a (bone morphogenetic protein 2a): (Gastrula:75%-epiboly, RNA in situ); (Gastrula:Germ-ring, RNA in situ); 4 more
- rnasel1: (Gastrula:Shield, RNA in situ) PMID:18852033
- cdx1a: (Gastrula:50%-epiboly, RNA in situ) PMID:16457800; (Gastrula:50%-epiboly, RNA in situ) PMID:15708563; 1 more
- cdc25b: (Gastrula:Shield, RNA in situ) PMID:24478331
- sema6d: (Gastrula:75%-epiboly, RNA in situ); (Gastrula:Bud, RNA in situ); 4 more
- dld: (Gastrula:75%-epiboly, RNA in situ) PMID:19158186
- si:ch73-52f24.4: (Gastrula:90%-epiboly, RNA in situ); (Gastrula:Shield, RNA in situ); 4 more
- il17rd: (Gastrula:Shield, RNA in situ); (Gastrula:50%-epiboly, RNA in situ); 7 more
- smarcd3b: (Gastrula:90%-epiboly, RNA in situ) PMID:18056260; (Gastrula:Shield, RNA in situ) PMID:17210915; 2 more
- rasl11b: (Gastrula:Germ-ring, RNA in situ); (Gastrula:Bud, RNA in situ); 6 more
- selenon: (Gastrula:90%-epiboly, RNA in situ); (Gastrula:75%-epiboly, RNA in situ); 4 more
- bif1.1: (Gastrula:Shield, RNA in situ) PMID:30837221
- foxd5: (Blastula:30%-epiboly, RNA in situ) PMID:23922899
- pitx2: (Blastula:30%-epiboly, RNA in situ) PMID:29952749; (Gastrula:Shield, RNA in situ) PMID:29952749
- her12: (Gastrula:Germ-ring, RNA in situ); (Gastrula:50%-epiboly, RNA in situ); 4 more
- crabp2a: (Gastrula:90%-epiboly, RNA in situ); (Gastrula:50%-epiboly, RNA in situ); 4 more
- sp7: (Gastrula:75%-epiboly, RNA in situ); (Gastrula:90%-epiboly, RNA in situ); 4 more
- hnf1ba: (Blastula:30%-epiboly, RNA in situ) PMID:23922899
- zic3 (zic family member 3 heterotaxy 1 (odd-paired homolog, Drosophila)): (Blastula:30%-epiboly, RNA in situ) PMID:23922899; (Gastrula:Shield, RNA in situ) PMID:11748837
- lmbr1l: (Gastrula:Shield, RNA in situ); (Gastrula:Bud, RNA in situ); 4 more
- gja1b: (Blastula:30%-epiboly, RNA in situ)
- ephb3b: (Gastrula:75%-epiboly, RNA in situ); (Gastrula:Shield, RNA in situ); 4 more
- tagln2: (Blastula:30%-epiboly, RNA in situ) PMID:18719100
- sp5a: (Gastrula:Shield, RNA in situ) PMID:20423468
- cnpy1: (Gastrula:75%-epiboly, RNA in situ) PMID:21628557
- aplnrb: (Gastrula:Shield, RNA in situ) PMID:17336905; (Gastrula:Shield, RNA in situ) PMID:24407481; 9 more
- ier2a (immediate early response 2a): (Gastrula:Shield, RNA in situ) PMID:19164561; (Gastrula:90%-epiboly, RNA in situ) PMID:19164561
- rasa2: (Gastrula:75%-epiboly, RNA in situ); (Gastrula:90%-epiboly, RNA in situ); 4 more
- im:7141212: (Gastrula:50%-epiboly, RNA in situ); (Gastrula:Bud, RNA in situ); 4 more
- tbpl2: (Gastrula:Shield, RNA in situ) PMID:18046332
- ddit4 (DNA damage inducible transcript 4): (Gastrula:Germ-ring, RNA in situ); (Gastrula:90%-epiboly, RNA in situ); 4 more
- nort: (Gastrula:75%-epiboly, RNA in situ) PMID:17085079
- hoxa9a: (Gastrula:Bud, RNA in situ); (Gastrula:Shield, RNA in situ); 4 more
- desi2: (Gastrula:Germ-ring, RNA in situ); (Gastrula:90%-epiboly, RNA in situ); 4 more
- mir202: (Gastrula:Shield, RNA in situ) PMID:28765643
- foxd3: (Gastrula:75%-epiboly, RNA in situ) PMID:21963426; (Gastrula:90%-epiboly, RNA in situ) PMID:21963426; 2 more
- tpbg1b: (Blastula:30%-epiboly, RNA in situ) PMID:22100263; (Gastrula:Shield, RNA in situ); 6 more
- dlc: (Gastrula:75%-epiboly, RNA in situ) PMID:17702912; (Gastrula:75%-epiboly, RNA in situ); 8 more
- aldh1a2: (Gastrula:Shield, RNA in situ) PMID:23937294; (Gastrula:Shield, RNA in situ) PMID:12050134; 6 more
- rnd1b: (Blastula:30%-epiboly, RNA in situ) PMID:23922899
- prc1a: (Blastula:30%-epiboly, RNA in situ)
- cyp27c1: (Gastrula:75%-epiboly, RNA in situ); (Gastrula:90%-epiboly, RNA in situ); 5 more
- dact1: (Gastrula:75%-epiboly, RNA in situ) PMID:39570288; (Gastrula:75%-epiboly, RNA in situ) PMID:15765513; 3 more
- smad6a: (Gastrula:Shield, RNA in situ) PMID:30837221
- bcl2l10: (Gastrula:75%-epiboly, RNA in situ) PMID:16282981; (Gastrula:Bud, RNA in situ) PMID:16282981; 1 more
- slc38a5b: (Gastrula:Bud, RNA in situ); (Gastrula:Germ-ring, RNA in situ); 4 more
- serpinh1b: (Gastrula:75%-epiboly, RNA in situ); (Gastrula:90%-epiboly, RNA in situ); 4 more
- spry2: (Gastrula:50%-epiboly, RNA in situ) PMID:17208216; (Blastula:30%-epiboly, RNA in situ) PMID:23922899
- atp1b3a: (Gastrula:75%-epiboly, RNA in situ); (Gastrula:Germ-ring, RNA in situ); 4 more
- hoxc8a: (Gastrula:50%-epiboly, RNA in situ); (Gastrula:Bud, RNA in situ); 5 more
- ndr2: (Gastrula:Germ-ring, RNA in situ) PMID:25478908; (Gastrula:50%-epiboly, RNA in situ) PMID:20014342; 18 more
- ube2e2: (Gastrula:Bud, RNA in situ); (Gastrula:Shield, RNA in situ); 4 more
- nt5dc2: (Gastrula:Shield, RNA in situ); (Gastrula:75%-epiboly, RNA in situ); 4 more
- wnt11f2 (wnt 11, family member 2): (Blastula:Dome, RNA in situ); (Gastrula:Bud, RNA in situ); 10 more
- nrip1a (nuclear receptor interacting protein 1a): (Gastrula:Shield, RNA in situ); (Gastrula:Bud, RNA in situ); 4 more
- hoxc4a: (Gastrula:Germ-ring, RNA in situ) PMID:26335559
- cdkn1ca: (Gastrula:Bud, RNA in situ); (Gastrula:75%-epiboly, RNA in situ); 4 more
- smad5: (Gastrula:Shield, RNA in situ) PMID:30837221
- gsc: (Blastula:30%-epiboly, RNA in situ) PMID:24009776; (Blastula:30%-epiboly, RNA in situ) PMID:9053309; 29 more

Further genes annotated to more specific terms (3):
- foxj1a (forkhead box J1a)
- rbp7a (retinol binding protein 7a, cellular)
- trib3 (tribbles pseudokinase 3)

Structure: margin
Embryonic structure, the edge of the blastoderm.
Identifier: ZFA:0000038
Parent terms: is a embryonic structure
Child terms with annotated genes: noninvoluting endocytic marginal cell cluster (3)
